Organism: Homo sapiens
Source: Enrichr library GeDiPNet 2023
Set type: genes associated with a disease
Resource: http://gedipnet.bicnirrh.res.in/

Genes (23):
POU1F1, SHH, CDON, SOX3, FOXH1, FGF8, GAS1, OTX2, DISP1, ZIC2, TGIF1, CRIPTO, PTCH1, SUFU, DLL1, KATNIP, NODAL, SIX3, PROP1, MAGEL2, GLI3, FGFR1, GLI2

Gene set: Panhypopituitarism
